multicellular organismal-level water homeostasis
Macaca mulatta, Gene Ontology annotations

A chemical homeostatic process involved in the maintenance of a steady state level of water within extracellular body fluids, such as blood, xylem or phloem, of a multicellular organism. This is distinct from maintenance of cellular homeostasis, which occurs within a cell.

Identifier: GO:0050891
Synonyms: multicellular organismal water homeostasis
Parent terms: is a regulation of body fluid levels; is a multicellular organismal-level chemical homeostasis
Child terms with annotated genes: renal water homeostasis (14)
Aspect: biological process
Evidence codes: IEA electronic annotation; ISS sequence or structural similarity

Genes annotated directly (1):
- CFTR (CF transmembrane conductance regulator): involved in, IEA; ISS

Genes annotated directly: involved in, IEA (6):
- SCNN1A (sodium channel epithelial 1 subunit alpha)
- BPIFA1 (BPI fold containing family A member 1)
- AQP4 (aquaporin 4)
- SCNN1G (sodium channel epithelial 1 subunit gamma)
- TRPV4 (transient receptor potential cation channel subfamily V member 4)
- SCNN1B (sodium channel epithelial 1 subunit beta)

Further genes annotated to more specific terms (14):
ADCY2 ADCY4 ADCY7 AQP2 AQP6 AVPR2 CYP4F11 HAS2 HYAL2 PRKAR1A PRKAR1B PRKAR2A PRKAR2B WFS1
